Gene set: PMC7578566 F3
Species: Homo sapiens
Database: Enrichr library PFOCR Pathways 2023
Study: PMC7578566
Set type: genes read from a pathway figure of a published paper
Resource: https://pfocr.wikipathways.org/

Genes (9):
APC, SMAD3, CCN2, EBP, TP53, SMAD2, SMAD4, IGFBP3, RAC1
